# Signalling to ERK5

Organism: Rattus norvegicus
Source: Reactome, Enrichment Map gene sets
Note: members projected from human orthologs

Genes (1):
Mapk7

Identifier: 10185023
